GO term: ATPase activator activity
Species: Pseudomonas aeruginosa PAO1
Database: Gene Ontology annotations
Description: Binds to and increases the activity of an ATP hydrolysis activity.
Identifier: GO:0001671
Synonyms: ATPase stimulator activity
Parent terms: is a molecular function activator activity
Aspect: molecular function
Evidence codes: IEA electronic annotation

Genes annotated directly (1):
- hscB (co-chaperone HscB): enables, IEA
